Organism: Homo sapiens
Source: Harmonizome dataset GeneSigDB Published Gene Signatures
Set type: PubMedID
Association: gene-PubMedID associations by PubMedID of publication reporting gene signature
Measurement: association by data aggregation

Genes (7):
ALDOC, BNIP3, DDIT4, AK4, VEGFA, FAM162A, PDK1

Gene set: 19832978-Table2
Study: PMID:19832978
Link: http://genesigdb.org/genesigdb/signaturedetail.jsp?signatureId=19832978-Table2
